Set: PKNOX2 human tf ARCHS4 coexpression
Species: Homo sapiens
Database: Enrichr library ARCHS4 TFs Coexp
Set type: genes whose expression correlates most with the named gene across public RNA-seq samples
Resource: http://amp.pharm.mssm.edu/archs4

Genes (299):
A1BG, ABCC9, ABI2, AC009299.4, AC009299.5, AC023283.1, AC079753.4, ADAMTS7P4, ADAMTSL3, ADAP1, ADARB2, ADCY1, ADD2, ADGRL1, ADGRL3, AGAP1, AJAP1, ANK2, ANK3, ANKRD30BL, AP1M1, APBA1, APC, ARFRP1, ARHGAP21,
ARHGEF9, ARL10, ARNT2, ASB3, ASCL2, ATCAY, ATP9A, ATP9B, AUTS2, B3GALT2, BBS5, BHLHE22, BRSK2, BSN, BTBD19, C11orf96, C15orf40, C2CD3, C4orf36, CA5A, CACNA1A, CACNA2D1, CACNG8, CALM1, CAMSAP2,
CCDC88A, CDKL5, CEP170, CHD5, CHL1, CHN2, CHST12, CLASP1, CLIP1, CNKSR3, CNR1, COL9A3, CRACD, CROCCP3, CSMD1, CSRNP3, CTNND2, CUX2, CYP1A2, CYSLTR1, DAB1, DCLK1, DGKI, DISP2, DLG2,
DLGAP1, DLGAP3, DMWD, DOCK3, DOK6, DPEP1, DPP6, DPYSL3, DUSP8, DYNC1H1, EFCAB12, EGR3, ELAVL3, ELOA3P, ENC1, EPHA6, EPN1, EPPK1, FAM131B, FAM241A, FAM27E3, FARP1, FAT3, FAT4, FBXL2,
FBXL7, FLRT2, FRMD4A, FRRS1L, FSIP2, FTO, FUT9, GNAO1, GPR173, GRIK3, GRIK5, GRIN2B, GRM7, GTF2IRD2, GUCY1A2, HECTD4, HLA-V, HNRNPA1P54, HOMER1, HOOK3, ILDR2, IRGQ, IRS2, ITSN1, KALRN,
KCNB1, KCNH5, KCNK6, KCNQ2, KHDRBS3, KIAA1328, KIAA1549, KIAA1549L, KIDINS220, KIF1A, KIF1B, KIF21B, KIF3C, KIF5C, KLF15, KLHL29, LMTK3, LONRF2, LRRC7, LSAMP, MAP2, MAPKAPK5, MAPT, MAST1, MCF2L,
MCF2L2, MEF2C, MEGF6, MEIS2, METTL21A, METTL2B, MGAT4C, MICAL3, MORC4, MPPED1, MPV17L, MROH7, MTCL2, MYH7B, MYLK3, MYO5A, NAV1, NAV3, NBEA, NCAM1, NDUFV3, NEDD4, NEGR1, NEO1, NETO1,
NKD1, NMNAT2, NSG2, NTRK3, NUAK1, NYAP1, OPA3, ORC4, PAK3, PBX1, PCLO, PDE10A, PEAK1, PEG3, PEX26, PHLDB1, PIPSL, PLIN5, PLXNA4, POU3F3, PPFIA2, PPIAL4G, PPP2R2B, PSD3, PTK6,
PTPRD, PTPRO, PTPRS, R3HDM1, RASEF, RASGEF1C, RBFOX1, RBFOX2, REPS2, RGS12, RILPL1, RIMS1, RNFT2, ROBO1, ROBO2, RORB, RP11-10O17.1, RP11-192H23.4, RP11-216M21.1, RP11-274B21.12, RP11-382A20.3, RP3-403A15.5, RPS6KA5, RTEL1-TNFRSF6B, RTN4,
SATB2, SBK1, SCN3B, SEPTIN3, SEPTIN7P2, SH2D3A, SHANK1, SHC3, SHISA9, SLC22A20P, SLC27A5, SLC35E3, SLC38A9, SLIT1, SOBP, SORCS3, SOX5, SPIRE2, SPTAN1, SRCIN1, SRGAP1, SRGAP3, SSTR2, STARD9, STUM,
STXBP1, SUZ12P1, TANC2, TAOK1, TENM4, THRA, TLCD2, TLCD3B, TMEM132B, TMEM178B, TMEM192, TMEM212, TMOD2, TNR, TNRC18, TRIM2, TRIM72, TRMT9B, TRPC5, TSLIG3C, TSPAN7, TTBK1, TTC7B, UNC13A, WDPCP,
WNK2, WTIP, XKR4, YIPF4, YLPM1, ZBTB8A, ZBTB8B, ZC3H11D, ZFHX3, ZFTA, ZNF26, ZNF316, ZNF383, ZNF385D, ZNF445, ZNF506, ZNF532, ZNF556, ZNF585B, ZNF608, ZNF704, ZNF793, ZNF8, ZNF891
